# mitochondrial complex IV deficiency nuclear type 18

Organism: Xenopus laevis
Source: Alliance of Genome Resources disease annotations
Evidence codes: IEA electronic annotation

A COX deficiency, benign infantile mitochondrial myopathy that has material basis in homozygous or compound heterozygous mutation in the COX6A2 gene on chromosome 16p11.2.

Associated genes (1):
- cox6a2.L (cytochrome c oxidase subunit VIa polypeptide 2 L homeolog): implicated via orthology, IEA based on COX6A2 (Hsa)

Identifier: DOID:0070503
Synonyms: COX6A2-related condition; MC4DN18
Parent terms: is a autosomal recessive disease; is a COX deficiency, benign infantile mitochondrial myopathy
